Organism: Rattus norvegicus
Source: Gene Ontology annotations
Aspect: biological process
Evidence codes: IEA electronic annotation; ISO sequence orthology; ISS sequence or structural similarity

Genes annotated directly (4):
- Ncor2 (nuclear receptor co-repressor 2): involved in, IEA; ISO
- Pdk2 (pyruvate dehydrogenase kinase 2): involved in, ISS; ISO
- Pdk4 (pyruvate dehydrogenase kinase 4): involved in, ISS; ISO
- Ppara (peroxisome proliferator activated receptor alpha): involved in, IEA; ISO

Further genes annotated to more specific terms (169):
Abcb11 Abcd1 Abcd2 Acacb Acadl Acadvl Adck2 Adipoq Agt Akr1c3 Akt1 Akt2 Angptl4 Ankrd26 Anxa1 Apoa4 Apoa5 Apoc1 Apoc2 Apoc3 Appl2 Avp Avpr1a Bckdk Bglap
Bmp2 Bmp5 Bmp6 Brca1 C1qtnf2 Cav1 Cd74 Ceacam1 Ces1d Clcn2 Cmtm2a Cnr1 Cop1 Cpt1a Creb1 Cyp7a1 Dab2 Dbi Dcaf5 Dgat1 Dgat2 Dgkq Dkk3 Dkkl1 Edn1
Edn2 Egr1 Eif2ak3 Eif6 Elovl5 ENSRNOG00000070329 Erfe Erlin1 Erlin2 Etfbkmt Fabp1 Fabp3 Fabp5 Fancd2os Fgf19 Fgfr4 Fmo1 Fmo2 Fmo4 Gdf15 Ggcx Ghsr Gip Gk Gpihbp1
Gprc6a H6pd Hnf4a Il1b Ins2 Insig1 Insig2 Irs1 Irs2 Kat2b Kcnma1 Kif12 Klhl25 Lonp2 Lpgat1 Malrd1 Mapk9 Mfsd2a Mid1ip1 Mir125a Mir132 Mir182 Mir185 Mir199a2 Mir204
Mir214 Mir30c1 Mir30c2 Mir33 Mir342 Mir455 Mir96 Mlxipl Mlycd Mtln Mtor Ncor1 Nfe2l1 Nme1 Nme2 Nr1d1 Nr1h2 Nr1h3 Nucb2 Obp2a Pank2 Pdk1 Pdk3 Pdp1 Pdpr
Pgk1 Pibf1 Pink1 Pla2g3 Pla2g4a Plaa Plin5 Ppard Pparg Ppargc1a Pptc7 Prkaa1 Prkag2 Prkg1 Prl Prmt3 Prox1 Ptgs2 Rdh10 Rdh16 Rest Rgn Scap Sirt1 Sirt2
Sirt4 Sirt5 Slc22a13 Slc45a3 Snca Sox9 Srebf1 Star Stard4 Tpk1 Trex1 Trib3 Twist1 Tysnd1 Ubr4 Ugt1a8 Ugt1a9 Wdtc1 Wnt4

GO term: regulation of ketone metabolic process
Any process that modulates the chemical reactions and pathways involving any of a class of organic compounds that contain the carbonyl group, CO, and in which the carbonyl group is bonded only to carbon atoms. The general formula for a ketone is RCOR, where R and R are alkyl or aryl groups.
Identifier: GO:0010565
Parent terms: is a regulation of metabolic process
Regulates: regulates ketone metabolic process
Child terms with annotated genes: regulation of ketone biosynthetic process (27); regulation of fatty acid metabolic process (133); regulation of aldosterone metabolic process (9); regulation of bile acid biosynthetic process (11); regulation of retinoic acid biosynthetic process (4)
